GO term: positive regulation of cilium assembly
Species: Danio rerio
Database: Gene Ontology annotations
Description: Any process that activates or increases the frequency, rate or extent of the formation of a cilium.
Identifier: GO:0045724
Synonyms: up regulation of cilium assembly; up-regulation of cilium assembly; upregulation of cilium assembly
Parent terms: is a positive regulation of plasma membrane bounded cell projection assembly; is a regulation of cilium assembly; is a positive regulation of organelle assembly
Regulates: positively regulates cilium assembly
Child terms with annotated genes: positive regulation of motile cilium assembly (1)
Aspect: biological process
Evidence codes: IBA biological aspect of ancestor; IGI genetic interaction; IMP mutant phenotype; ISS sequence or structural similarity

Genes annotated directly (7):
- bicd2b (BICD cargo adaptor 2b): acts upstream of or within, IGI with cp110 PMID:41102520
- entr1 (endosome associated trafficking regulator 1): involved in, ISS; IBA
- ppp1r35 (protein phosphatase 1, regulatory subunit 35): involved in, ISS; IBA
- rabl3 (RAB, member of RAS oncogene family-like 3): involved in, ISS
- tapt1a (transmembrane anterior posterior transformation 1a): involved in, IBA
- tapt1b (transmembrane anterior posterior transformation 1b): involved in, IMP PMID:26365339; ISS; IBA
- tmem216 (transmembrane protein 216): involved in, ISS

Further genes annotated to more specific terms (1):
- zmynd10 (zinc finger, MYND-type containing 10)
